Organism: Homo sapiens
Source: Harmonizome dataset CTD Gene-Chemical Interactions
Set type: chemical
Association: gene-chemical associations by manual literature curation
Measurement: association by literature curation

Genes (15):
ABCB1, AKT1, BAX, BCL2, BCL2L1, CASP3, CASP8, CASP9, CHUK, CYCS, HSP90B1, HSPA5, PARP1, RELA, TRAP1

Gene list: SNX 2112
Link: http://ctdbase.org/detail.go?type=chem&acc=C534922
